Organism: Sus scrofa
Source: Gene Ontology annotations
Aspect: biological process
Evidence codes: IBA biological aspect of ancestor; IEA electronic annotation

Genes annotated directly (1):
- RWDD3 (RWD domain containing 3): involved in, IEA; IBA

GO term: positive regulation of hypoxia-inducible factor-1alpha signaling pathway
Any process that activates or increases the frequency, rate or extent of hypoxia-inducible factor-1alpha signaling pathway.
Identifier: GO:1902073
Synonyms: activation of HIF1alpha pathway; activation of hypoxia-inducible factor-1alpha signalling pathway; positive regulation of HIF1alpha pathway; positive regulation of hypoxia-inducible factor-1alpha signalling pathway; up regulation of HIF1alpha pathway; up regulation of hypoxia-inducible factor-1alpha signaling pathway
Parent terms: is a regulation of hypoxia-inducible factor-1alpha signaling pathway; is a positive regulation of intracellular signal transduction
Regulates: positively regulates hypoxia-inducible factor-1alpha signaling pathway
